TEAD3 (Homo sapiens): relations recorded in MSigDB transcription factor motif sets

TEAD3 has its expression controlled by ALX1; ELK1; ETS1; ETS2; ETV7; GABPA; GABPB2; MAZ; MEIS1; PAX3; PAX4; POU3F2; RXRB; SMAD3; SP1; TRAF4; ZEB1; ZIC3.